Disease: Parasitic Liver Diseases
Species: Homo sapiens
Database: Rat Genome Database disease ontology annotations
Description: Liver diseases caused by infections with PARASITES, such as tapeworms (CESTODA) and flukes (TREMATODA).
Identifier: DOID:9003155
Synonyms: Parasitic Liver Disease
Parent terms: is a parasitic infectious disease; is a liver disease
Child terms with annotated genes: fascioliasis (2); Amebic Liver Abscess (5); hepatosplenic schistosomiasis (4); Hepatic Echinococcosis (7)
Evidence codes: EXP inferred from experiment

Genes annotated directly (9):
- KMT2C (lysine methyltransferase 2C): EXP from CTD PMID:22561520
- RNF43 (ring finger protein 43): EXP from CTD PMID:22561520
- ROBO2 (roundabout guidance receptor 2): EXP from CTD PMID:22561520
- KRAS (KRas proto-oncogene, GTPase): EXP from CTD PMID:22561520
- SMAD4 (SMAD family member 4): EXP from CTD PMID:22561520
- TP53 (tumor protein p53): EXP from CTD PMID:22561520
- GNAS (GNAS complex locus): EXP from CTD PMID:22561520
- PEG3 (paternally expressed 3): EXP from CTD PMID:22561520
- CYP2A6 (cytochrome P450 family 2 subfamily A member 6): EXP from CTD PMID:8896890

Further genes annotated to more specific terms (16):
KRT18, TNF, TLR2, IL23A, HLA-DQB1, SERPINF1, CLEC4M, HLA-DRB1, PDCD1, IL2, TIMD4, MIR146A, GLUD1, CD274, CTSB, IGF2
